ZBTB20
Homo sapiens, miEAA, NPInter mature

microRNAs (77):
hsa-miR-429, hsa-miR-668-3p, hsa-miR-6835-3p, hsa-miR-20b-3p, hsa-miR-519d-3p, hsa-miR-582-3p, hsa-miR-500b-5p, hsa-miR-29b-2-5p, hsa-miR-142-3p, hsa-miR-378i, hsa-miR-378a-3p, hsa-miR-326, hsa-miR-382-5p, hsa-miR-212-3p, hsa-miR-29c-3p, hsa-miR-330-3p, hsa-miR-199a-5p, hsa-miR-497-3p, hsa-miR-29a-3p, hsa-miR-424-5p, hsa-miR-195-3p, hsa-miR-150-3p, hsa-miR-378d, hsa-miR-199b-5p, hsa-miR-18b-5p,
hsa-miR-224-3p, hsa-miR-15b-3p, hsa-miR-200c-3p, hsa-miR-218-1-3p, hsa-miR-362-5p, hsa-miR-6838-5p, hsa-miR-132-3p, hsa-miR-424-3p, hsa-miR-217-5p, hsa-miR-433-3p, hsa-miR-129-2-3p, hsa-miR-29a-5p, hsa-miR-200b-3p, hsa-miR-378e, hsa-miR-379-3p, hsa-miR-376c-3p, hsa-miR-219a-2-3p, hsa-miR-17-3p, hsa-miR-378b, hsa-miR-15b-5p, hsa-miR-3118, hsa-miR-422a, hsa-miR-6807-3p, hsa-miR-526b-3p, hsa-miR-185-3p,
hsa-miR-19b-1-5p, hsa-miR-16-1-3p, hsa-miR-181b-3p, hsa-miR-93-3p, hsa-miR-19a-3p, hsa-miR-140-3p, hsa-miR-28-3p, hsa-miR-708-3p, hsa-miR-3129-5p, hsa-miR-3139, hsa-miR-378h, hsa-miR-670-3p, hsa-miR-20a-3p, hsa-miR-144-3p, hsa-miR-4735-5p, hsa-miR-503-3p, hsa-miR-4644, hsa-miR-15a-3p, hsa-miR-378f, hsa-miR-106b-3p, hsa-miR-758-3p, hsa-miR-106a-3p, hsa-miR-134-5p, hsa-miR-378c, hsa-miR-18a-3p,
hsa-miR-410-3p, hsa-miR-4306
